Organism: Homo sapiens
Source: Enrichr library Rare Diseases GeneRIF ARCHS4 Predictions
Set type: genes associated with a disease
Resource: https://www.ncbi.nlm.nih.gov/gene/about-generif

Genes (200):
ARF3, BLTP2, ZC3H7B, NCS1, MAP3K10, KCTD2, SLC4A2, DCTN1, HTT, ABR, CAPNS1, PIP5K1C, SBF1, LSS, ARL8A, STX1A, SEPTIN5, PKD1, EPB41L3, SKI, RNF187, RAB5B, CLTC, DLG4, NCDN,
CLPTM1, AKT1, ATP1A3, GSK3A, PRRC2B, MINK1, CDK16, KIF1A, ATXN7L3, MAP4, ADGRB2, HK1, ACAP3, UBA1, ZDHHC5, SENP3, NDFIP1, MEGF8, MFN2, HDLBP, RAP1GAP, CARM1, EPB41L1, KLC2, NACC2,
PTPN23, BCAR1, SPRYD3, MTSS2, MADD, GDI1, DNAJC5, DIRAS1, TOLLIP, NDST1, LYNX1, KDM5C, LMTK2, FAM168B, PPP1R9B, PDXK, HIRA, GNL1, IDS, PHRF1, ATP13A2, PRKACA, TEF, RIMS3, PAFAH1B1,
ADAM11, DYNLL2, DVL3, PDZD4, PPP2R5B, NUCB1, ARHGAP35, UNC13A, CAMTA2, GNAS, ATRN, ANAPC2, APP, PRRC2A, STRN4, LMTK3, SDF4, NFE2L1, TFE3, PPFIA3, NOMO1, MAPKAPK2, WBP2, PI4KA, NPTN,
SLC25A23, GIT1, INPPL1, PFKFB3, CLSTN3, PTPA, MAFG, NOP9, CLIP2, ATN1, NOMO2, TOM1L2, SPTBN1, AP2B1, SEC16A, ANKRD52, PLEKHM2, BTBD2, CENPB, FAM168A, MAPK8IP3, GRINA, IGSF8, DNAJB2, FBXL19,
SPTBN4, DNAJC6, APH1A, HCN2, CTIF, SNPH, ZSWIM8, ITPK1, CALM3, NEURL4, BAG6, KCNC3, STXBP1, DAB2IP, UPF1, PPP2R2C, ATP6V0C, INTS1, BCL2L2, LAMP1, NCOR2, GANAB, GNB2, TNPO2, RAB35,
NACC1, RP5-1187M17.10, TBC1D9B, ZER1, RALGDS, THRA, PPP3R1, SUPT6H, AGAP3, TMEM184B, MLLT1, GNB1, DNM1, MPRIP, ADGRL1, CIC, CEP170B, ASPNAT, SLC39A7, PRKAR1B, SIRPA, GPR107, INF2, SPTAN1, ATP9A,
SCAMP5, YWHAG, DYNC1H1, TMEM63B, ERF, PRR12, SIN3B, SCAF1, SREBF2, MTCL2, CDC42BPB, TAOK2, ATP1A1, TTYH3, SORT1, ARHGEF11, CHMP4B, YWHAH, ARHGEF25, EIF4G1, RAD23B, CCAR2, SMG5, AP3D1, BRSK1

Gene list: Pheochromocytoma
